potassium ion export across plasma membrane
Gallus gallus, Gene Ontology annotations

The directed movement of potassium ions from inside of a cell, across the plasma membrane and into the extracellular region.

Identifier: GO:0097623
Synonyms: potassium export across plasma membrane; potassium ion export from cell
Parent terms: is a potassium ion transmembrane transport; is a export across plasma membrane
Aspect: biological process
Evidence codes: IBA biological aspect of ancestor; IEA electronic annotation

Genes annotated directly (5):
- KCNE4 (potassium voltage-gated channel subfamily E regulatory subunit 4): involved in, IBA
- KCNE2 (potassium voltage-gated channel subfamily E regulatory subunit 2): involved in, IBA; IEA
- KCNE5 (potassium voltage-gated channel subfamily E regulatory subunit 5): involved in, IBA
- KCNE1 (potassium voltage-gated channel subfamily E regulatory subunit 1): involved in, IBA; IEA
- KCNE3 (potassium voltage-gated channel subfamily E regulatory subunit 3): involved in, IBA

Genes annotated directly: involved in, IEA (4):
- KCNH2 (potassium voltage-gated channel subfamily H member 2)
- KCNK18 (potassium two pore domain channel subfamily K member 18)
- KCNQ1 (potassium voltage-gated channel subfamily Q member 1)
- KCNT2 (potassium sodium-activated channel subfamily T member 2)
